GOMF_GLYCINE_TRANSMEMBRANE_TRANSPORTER_ACTIVITY
Homo sapiens, MSigDB 2026.2.Hs, GO molecular function

glycine transmembrane transporter activity

Exact source: GO:0015187

Members (15):
SLC6A9, SLC38A5, SLC25A38, SLC6A19, SLC36A3, SLC36A2, SLC36A1, SLC6A17, SLC38A4, SLC32A1, SLC38A1, SLC6A20, SLC6A5, SLC38A2, SLC7A8
